# ulnar-mammary syndrome

Organism: Xenopus laevis
Source: Alliance of Genome Resources disease annotations
Evidence codes: IEA electronic annotation

A syndrome that is characterized by posterior limb deficiencies or duplications, apocrine/mammary gland hypoplasia and, or dysfunction, abnormal dentition, delayed puberty in males, and genital anomalies and that has material basis in heterozygous mutation in the TBX3 gene.

Associated genes (2):
- tbx3.L (T-box 3 L homeolog): implicated via orthology, IEA based on TBX3 (Hsa)
- tbx3.S (T-box 3 S homeolog): implicated via orthology, IEA based on TBX3 (Hsa)

Identifier: DOID:0060614
Synonyms: Pallister ulnar-mammary syndrome; Schinzel syndrome; ulnar-mammary syndrome of Pallister; UMS
Parent terms: is a autosomal dominant disease; is a syndrome; is a breast disease; is a Multiple Abnormalities
